GO term: tetrahydrobiopterin biosynthetic process
Species: Xenopus laevis
Database: Gene Ontology annotations
Description: The chemical reactions and pathways resulting in the formation of tetrahydrobiopterin, the reduced form of biopterin (2-amino-4-hydroxy-6-(1,2-dihydroxypropyl)-pteridine). It functions as a hydroxylation coenzyme, e.g. in the conversion of phenylalanine to tyrosine.
Identifier: GO:0006729
Synonyms: 5,6,7,8-tetrahydrobiopterin biosynthetic process; tetrahydrobiopterin anabolism; tetrahydrobiopterin biosynthesis; tetrahydrobiopterin formation; tetrahydrobiopterin synthesis
Parent terms: is a diol biosynthetic process; is a pteridine-containing compound biosynthetic process; is a tetrahydrobiopterin metabolic process
Aspect: biological process
Evidence codes: IEA electronic annotation

Genes annotated directly: acts upstream of or within, IEA (5):
pcbd1.S pcbd2.L pcbd1.L pts.S pts.L
